Organism: Homo sapiens
Source: miEAA, GO Annotations indirect mature

microRNAs (227):
hsa-let-7b-5p, hsa-miR-100-5p, hsa-miR-10b-3p, hsa-miR-122-5p, hsa-miR-1237-5p, hsa-miR-1246, hsa-miR-1271-3p, hsa-miR-1303, hsa-miR-1304-3p, hsa-miR-1343-3p, hsa-miR-142-5p, hsa-miR-1587, hsa-miR-1827, hsa-miR-1910-3p, hsa-miR-1914-3p, hsa-miR-1915-5p, hsa-miR-193a-5p, hsa-miR-193b-5p, hsa-miR-197-3p, hsa-miR-216a-5p, hsa-miR-218-5p, hsa-miR-219b-3p, hsa-miR-23a-5p, hsa-miR-23b-5p, hsa-miR-2467-3p,
hsa-miR-26b-3p, hsa-miR-26b-5p, hsa-miR-297, hsa-miR-302f, hsa-miR-3065-5p, hsa-miR-3135a, hsa-miR-3135b, hsa-miR-3149, hsa-miR-3157-5p, hsa-miR-3160-3p, hsa-miR-3170, hsa-miR-3176, hsa-miR-3184-5p, hsa-miR-3190-5p, hsa-miR-326, hsa-miR-330-5p, hsa-miR-338-5p, hsa-miR-339-5p, hsa-miR-34a-5p, hsa-miR-3612, hsa-miR-3613-3p, hsa-miR-3620-5p, hsa-miR-3652, hsa-miR-3658, hsa-miR-3672,
hsa-miR-3677-5p, hsa-miR-371b-5p, hsa-miR-373-5p, hsa-miR-377-5p, hsa-miR-378a-5p, hsa-miR-378g, hsa-miR-3922-3p, hsa-miR-3929, hsa-miR-3977, hsa-miR-411-5p, hsa-miR-423-5p, hsa-miR-4257, hsa-miR-4260, hsa-miR-4276, hsa-miR-4279, hsa-miR-4287, hsa-miR-431-5p, hsa-miR-4430, hsa-miR-4432, hsa-miR-4437, hsa-miR-4469, hsa-miR-4478, hsa-miR-4487, hsa-miR-4488, hsa-miR-4492,
hsa-miR-4494, hsa-miR-4498, hsa-miR-4499, hsa-miR-4505, hsa-miR-450a-2-3p, hsa-miR-4513, hsa-miR-4535, hsa-miR-455-3p, hsa-miR-4649-3p, hsa-miR-4656, hsa-miR-4662a-3p, hsa-miR-4666b, hsa-miR-4667-3p, hsa-miR-4667-5p, hsa-miR-4674, hsa-miR-4675, hsa-miR-4685-3p, hsa-miR-4695-5p, hsa-miR-4697-5p, hsa-miR-4700-5p, hsa-miR-4716-5p, hsa-miR-4722-5p, hsa-miR-4741, hsa-miR-4768-3p, hsa-miR-4771,
hsa-miR-4772-3p, hsa-miR-4776-5p, hsa-miR-4781-3p, hsa-miR-4797-5p, hsa-miR-483-5p, hsa-miR-485-5p, hsa-miR-486-3p, hsa-miR-498-5p, hsa-miR-499a-5p, hsa-miR-5001-5p, hsa-miR-5007-5p, hsa-miR-5008-3p, hsa-miR-502-5p, hsa-miR-504-3p, hsa-miR-518c-5p, hsa-miR-5190, hsa-miR-5194, hsa-miR-548a-5p, hsa-miR-548ab, hsa-miR-548ad-5p, hsa-miR-548ae-5p, hsa-miR-548ak, hsa-miR-548am-5p, hsa-miR-548ap-5p, hsa-miR-548aq-5p,
hsa-miR-548ar-5p, hsa-miR-548as-5p, hsa-miR-548au-5p, hsa-miR-548av-5p, hsa-miR-548ay-5p, hsa-miR-548b-5p, hsa-miR-548bb-5p, hsa-miR-548c-5p, hsa-miR-548d-5p, hsa-miR-548h-5p, hsa-miR-548i, hsa-miR-548j-5p, hsa-miR-548k, hsa-miR-548l, hsa-miR-548o-5p, hsa-miR-548w, hsa-miR-548y, hsa-miR-550a-3-5p, hsa-miR-550a-5p, hsa-miR-550b-2-5p, hsa-miR-555, hsa-miR-5572, hsa-miR-558, hsa-miR-559, hsa-miR-5590-3p,
hsa-miR-5690, hsa-miR-5691, hsa-miR-5692a, hsa-miR-5698, hsa-miR-5700, hsa-miR-5702, hsa-miR-5787, hsa-miR-597-3p, hsa-miR-6086, hsa-miR-615-3p, hsa-miR-615-5p, hsa-miR-616-5p, hsa-miR-636, hsa-miR-637, hsa-miR-647, hsa-miR-6499-3p, hsa-miR-650, hsa-miR-6511a-5p, hsa-miR-6516-5p, hsa-miR-653-3p, hsa-miR-665, hsa-miR-6734-5p, hsa-miR-6736-3p, hsa-miR-6737-3p, hsa-miR-6737-5p,
hsa-miR-6738-5p, hsa-miR-6740-5p, hsa-miR-6742-3p, hsa-miR-675-3p, hsa-miR-6755-5p, hsa-miR-6764-3p, hsa-miR-6783-3p, hsa-miR-6787-3p, hsa-miR-6805-3p, hsa-miR-6808-5p, hsa-miR-6812-5p, hsa-miR-6817-3p, hsa-miR-6819-5p, hsa-miR-6822-3p, hsa-miR-6824-3p, hsa-miR-6829-5p, hsa-miR-6832-5p, hsa-miR-6840-3p, hsa-miR-6841-3p, hsa-miR-6842-3p, hsa-miR-6846-5p, hsa-miR-6848-5p, hsa-miR-6852-5p, hsa-miR-6855-3p, hsa-miR-6855-5p,
hsa-miR-6864-3p, hsa-miR-6867-3p, hsa-miR-6869-5p, hsa-miR-6881-5p, hsa-miR-6884-5p, hsa-miR-6887-3p, hsa-miR-6889-3p, hsa-miR-6890-3p, hsa-miR-6893-5p, hsa-miR-711, hsa-miR-7113-3p, hsa-miR-7155-5p, hsa-miR-7157-3p, hsa-miR-7159-5p, hsa-miR-7160-5p, hsa-miR-760, hsa-miR-762, hsa-miR-7704, hsa-miR-7856-5p, hsa-miR-8054, hsa-miR-8057, hsa-miR-8087, hsa-miR-8089, hsa-miR-924, hsa-miR-939-3p,
hsa-miR-940, hsa-miR-99a-5p

microRNA set: glycerophosphoinositol glycerophosphodiesterase activity (GO:0047395)
